# KE-37

Organism: Homo sapiens
Source: Harmonizome dataset GDSC Cell Line Gene Expression Profiles
Set type: cell line
Association: gene-cell line associations by differential expression of gene across cell lines
Measurement: gene expression by microarray

Human T cell leukemia cell line; established from a 27-year-old man with acute lymphoblastic leukemia (ALL) in 1979. (BRENDA Tissue and Enzyme Source Ontology, BTO_0002547)

High expression (308):
PROZ, TRDMT1, NPHP4, RETN, FBXL12, SOAT2, CCDC15, GZMM, DCP2, ERAP1, APOL3, ELOVL4, PTGDR2, CD2, STAU2, RCBTB2, CD8A, GFRA4, GPR65, LCP2, NCR3, PIK3R3, UBASH3A, MXD4, PTPRC,
RUNX1, NKTR, TESPA1, H2AZ1, CD7, TTF1, SARDH, CD1E, CDK5RAP3, CD1B, DDX4, PAFAH2, PLCH1, LEF1, DFFB, DEF6, RFX5, PIKFYVE, OGN, NFATC3, ITK, PTP4A2, SLA, USP20, LY6H,
PNPO, LIMS2, RHOH, GAL3ST4, ZBED4, CYP46A1, ITIH4, H1-3, SLC39A8, GTF3C5, CYP2U1, ATF7IP2, IGHMBP2, PCNX2, LZTFL1, SEC31B, KLRB1, LAT, BAP1, WDR82, GNGT2, CCR9, TBC1D31, SLC16A10, LTB,
ZAP70, LST1, GMFG, DIAPH1, CD3G, FBP2, FYB1, NUCB2, ACAP1, KRT2, CHMP7, TRAT1, CD3E, EVL, MAPRE2, PMS2P2, KCNK13, ARHGAP15, LY9, SH2D1A, PRKCQ, CTSW, SARAF, DNAJB14, TRAPPC10,
DCAF1, CD247, USP24, SIRPG, PGGHG, CD28, IL2RG, PCID2, PYHIN1, YTHDC2, TCF7, FKSG49, GNAQ, CD6, PTPN22, CYP2D6, FAM8A1, ADA, GTF3A, CAPN10, GNA15, ITGA4, PTPN4, HSD11B1, PABPC3,
HNRNPA1, DTX2P1-UPK3BP1-PMS2P11, MATN4, PLGLA, ABHD14A, TOX, LCK, CD1A, SNRK, MATK, POLG, CALR, SLC25A30, GOLGA1, ARHGAP25, PPIP5K2, RBM6, DGKA, DENND2D, RGS10, LUC7L3, TAL1, ARHGEF10, BCL11B, LAIR1,
KRT1, FRG1, PLA2G4B, H4C1, IL12RB1, LOC257152, SLAMF8, LOC155060, DDX5, HMG20A, IGHG1, GRAP2, CD3D, STK17B, DOK2, FLT3LG, ZBTB14, ASIC1, RPS3A, RNF44, DYM, BIN2, SLIT1, SFPQ, ACSL6,
PVRIG, PRKCH, TSHR, CD5, YPEL1, PTPN7, CLEC7A, CHD1, ARF1P1, SEMA4D, AIF1, SNTG2, RWDD3, PLXDC1, RPS25, CEP162, PARP11, HMBOX1, IRX5, RPL7, ZNF695, STAT4, APBB1, RAD21, SIT1,
BTN3A3, RPL30, SATB1, PUM2, TTTY1, MCPH1, RNASEH2B, FCGBP, NINJ2, NDST3, ZNF91, LCP1, LEPROTL1, GIMAP6, DENND1C, ACAA1, CHCHD7, CTBP1, SPOCK2, PNRC1, KCNAB2, PCSK7, RAG1, NFATC1, ALDH1A2,
LAX1, CD8B, VPS13A, PPARA, EIF3E, KLF12, GTF2B, LY6G5C, LRCH4, ERCC5, RALGPS1, WNT8B, ATP13A1, SPTBN2, CD96, EPHA1, H1-4, VPREB1, ZNF22, HNRNPH1, FLI1, NEIL3, RUFY2, SMYD2, AFF2,
CABIN1, SLAMF1, GVINP1, PSMA4, WIPF1, NR2C2, ROCK1, MVB12B, FLJ11292, MED31, PRDM14, PCNX1, CDADC1, GRK3, MSL2, ARPP21, TNFSF8, FNBP1, KIAA1217, UBXN4, CD38, SRGAP3, HCG18, GPHN, PILRA,
SLC35E2A, CYTH4, GPSM3, MBTD1, CUBN, RASGRP1, PRKACB, VANGL1, RNASE6, RORB, RBM12B, TFDP2, MYO9A, TNFRSF25, ITM2A, ARHGEF7, XPNPEP1, AHSA2P, PI4KA, APBB1IP, CD52, PTPRCAP, SELL, FAM86C1P, CEACAM21,
SREK1IP1, EIF1AY, RPS4X, SF3B1, ANKRD7, PRF1, CYFIP2, TTLL3

Low expression (184):
TCF25, MPST, PHF10, ECI1, PLXNB2, SIK2, GORASP1, ECPAS, DARS2, TUBB4B, NR2F2, SCARB2, PSG9, ARHGEF12, LOC390998, EGLN1, SETD3, TUFT1, WDR45B, GGA2, GSK3A, RNF25, TUBB3, MCL1, TRIB1,
RAB1A, SOCS6, NEK3, DUSP5, YJU2, PCGF2, STUB1, ABHD4, NFS1, ZNF768, SUOX, PRKAG2, PSMB5, VPS37B, AHNAK, PON1, HDLBP, PVT1, EIF2AK1, TMEM53, FOXD1, IFNGR2, GALE, GNE, CLCC1,
HSPA1B, MAPK8IP2, RIF1, NR4A2, CYFIP1, CADPS2, KIFC3, ACTN4, NCLN, MNX1, RNF41, TST, DYNLT1, ZNF562, GPR176, YRDC, COQ2, HYAL2, CSTB, METTL1, TBK1, TEAD1, PPP2R3A, MRPS17, CNIH4,
TSKU, WWTR1, LHFPL2, CYP51A1, AGPAT3, CDKN1A, MPZL2, BCL7C, MGST3, SEMA4C, GPD1L, RIPK2, TTLL2, SFTPC, SAV1, H2AC11, CTPS2, CPM, KDELR3, DENND5A, ABCA1, CLCA2, SLC35D2, FGFR2, VPS37C,
SPAG4, TMEM147, ATP9A, GNG3, ADRB2, SMAD7, AGO4, ASPHD1, BMAL1, CDH9, ZFPL1, TMX2, ERI2, NFKBIL1, CSNK1G1, TNS3, IP6K1, ZNF239, NFE2L1, LMO4, COMMD4, CREBL2, ZSCAN9, ACTL8, RND3,
NAGK, IMPACT, SEMA5A, RAB4A, SEC11A, SLC25A10, NETO2, AGO2, RAB5C, KLF9, PTPN14, CAVIN1, TFG, HSD17B1, SERPINH1, PIR, SLC25A13, PEX11A, EGR1, ZNF112, MRPL49, GNG12, FNDC3B, RRP12, ZFHX3,
TRAP1, LMCD1, NDUFB7, PRKAR2A, SLC2A4RG, ACOT9, TIPARP, GFPT1, MNS1, STARD13, TSPAN31, INPP5J, FAM50A, TRAF6, ZNF629, KDELR1, NCOA6, PTS, LAMC1, ECHS1, ZPR1, APLP2, ERLIN1, B4GALT1, PTPRM,
ABTB2, LAPTM4A, PLCB3, PRSS22, GAS6, ACTC1, GPN3, YIPF6, GTF2IRD1
